# ZNF665 (zinc finger protein 665)

Organism: Homo sapiens
Source: ChEA3 tissue library, prostate
Content: genes co-expressed with the factor in samples of this tissue

Co-expressed genes (300):
CA5A, CACNA1A, ZNF554, SAG, LRRC57, MTO1, CACNG8, ABCC9, C5AR2, RPS6KA5, KIR3DX1, ZNF793, TRIM72, TCF23, FCAR, ZNF70, FAM227A, SLC35E3, ZNF383, RP11-307A17.2, ZNF713, ZBTB8B, RP5-1000K24.2, ZNF382, ZNF556,
ZNF506, ANKS4B, CRYBB2P1, NIBAN3, ZNF347, MCF2L2, TSLIG3C, FAM221A, KIF6, SLC7A14, ZNF788P, HINFP, HERC2P8, TOGARAM2, TSPAN10, ZBTB8A, TAF8, ACBD7, ZNF101, P2RX5-TAX1BP3, DCDC1, HERC2P5, C4orf36, ORAI2, IKZF3,
ZNF8, TRMT9B, ZNF674, CHST12, ZNF850, PCDHA4, C2orf81, ZKSCAN3, SLC14A2, KLHL33, WHAMMP3, SPN, GABPB2, RP11-153M7.3, WDR31, KLHL6, CFAP97D1, BCAS4, PLA2G4C, CYB5R5, SLC27A5, LAIR1, PCDHB1, HYKK, OR7D2,
ARL10, KIAA2012, ZC3H11D, TMEM192, ORC4, ASB3, ZNF445, ABRAXAS1, AP4S1, RAD51D, LRMDA, RILPL1, FAM228B, NKAP, ZNF519, ZNF829, TCAF2, DRC8, RP11-286N22.8, CHST6, PTGES3L, PARP15, ZSCAN5A, RP11-10O17.1, TLCD2,
TMEM266, KLRD1, ZNF557, ZNF19, OLA1P3, NANOG, CCDC30, KCNE4, FOXL2NB, ADAMTSL3, WTIP, EYS, ZNF169, TMEM45A, MGAT4C, ACKR2, XKR4, AC073065.3, RP11-455G16.1, SLC24A4, ZBTB25, MYO15A, CATSPERG, OPHN1, KCNJ5,
ACOT11, SLC4A8, ATP10B, TRIM73, CDKL5, HELB, C12orf76, SULT1B1, GNRHR2, ODF2L, TEX9, SCAND2P, GTF2IRD2, ATCAY, ZNF200, ZNF844, RP11-111M22.2, ALG11, MIPOL1, ZNF774, KIAA1328, DAPK2, C5AR1, ZNF766, ZNF785,
C8orf34, PEAK1, ZNF431, CCDC122, ZNF611, PAAF1, WDPCP, RILPL2, C4BPB, TTC7B, ZNF333, GOLGA8R, SLC28A2, KYNU, CTCFL, AL023806.1, CCDC125, PGBD4, SHISA9, ZFP14, SLC60A2, CCR4, HIF3A, RPAP2, KPNA5,
GEMIN6, GADL1, PPP2R2B, CFAP54, MTRFR, RP11-308D16.2, FAM241A, COL28A1, OPA3, IL12RB1, SLFN12L, ABCA9, AP1M1, SPEF2, ZNF891, MYLK3, DNAAF1, TMEM116, ZNF670-ZNF695, GPALPP1, SPIRE2, DPY19L2P2, ZNF470, STK33, GSG1,
USHBP1, ANKLE1, ZC3H12D, AC156455.2, MEFV, TBC1D8B, LINC02210, ZNF268, ZNF667, XKR9, ZNF549, PDE6A, CYSLTR1, HCAR1, GPR82, PDZD7, SPINK9, AC110926.4, CTD-2245F17.3, ZNF527, MAB21L3, DISP2, ATP9B, RNFT2, SLC9A4,
TCTN1, CD226, RP11-551L14.4, ITK, SLC26A8, NME7, ZNF660, SSTR2, ZNF568, RABGAP1L, GLIPR1L2, PGM5P2, FRRS1L, MOBP, BLOC1S6, CSF2RA, PPP5D1P, OR7E94P, FGF13, KLF8, TMEM182, ZNF426, C15orf40, NECTIN4-AS1, ASTN2,
CYB5R4, MAGI2, INTU, RNF125, FRK, NPFFR1, CCL22, TPH2, KCNV1, DNAL1, FSIP2, MORC4, CLN3, PEX26, ZFP82, HTN1, ZNF26, PDE4C, ZNF675, INO80C, SHC4, HYPK, GPR155, EFCAB6, RPP14,
LTO1, CDH8, FTO, SFT2D2, CTD-2521M24.4, ZDHHC15, ZNF234, MYORG, RDH16, ZNF562, SLC25A45, LRRC74B, IDO2, PABIR3, CEP112, NOPCHAP1, EPPIN, DMAC2L, UGGT2, ZNF570, ALG14, CSMD3, CLN5, PRR19, SLC25A16
